BMX (Homo sapiens): relations recorded in MSigDB transcription factor motif sets

BMX has its expression controlled by ATP12A; CEBPA; CEBPB; ETS2; FOXO4; LEF1; TCF3; TLX2.